Organism: Rattus norvegicus
Source: miEAA, GO Annotations indirect mature

microRNAs (4):
- rno-miR-150-5p
- rno-miR-203a-3p
- rno-miR-29a-3p
- rno-miR-29b-3p

microRNA set: surfactant homeostasis (GO:0043129)
